Organism: Homo sapiens
Source: miEAA, MNDR precursor

microRNAs (12):
- hsa-mir-1184-1
- hsa-mir-124-2
- hsa-mir-124-3
- hsa-mir-151a
- hsa-mir-1972-1
- hsa-mir-203a
- hsa-mir-371a
- hsa-mir-451a
- hsa-mir-486-1
- hsa-mir-509-1
- hsa-mir-663a
- hsa-mir-664a

microRNA set: Sjogren's Syndrome
